Organism: Macaca mulatta
Source: Gene Ontology annotations
Aspect: biological process
Evidence codes: IEA electronic annotation

Genes annotated directly: involved in, IEA (13):
- ABCB8 (ATP binding cassette subfamily B member 8)
- CCDC51 (coiled-coil domain containing 51)
- CLNS1A (chloride nucleotide-sensitive channel 1A)
- GNB3 (G protein subunit beta 3)
- GPRC5B (G protein-coupled receptor class C group 5 member B)
- LRRC8A (leucine rich repeat containing 8 VRAC subunit A)
- LRRC8E (leucine rich repeat containing 8 VRAC subunit E)
- OXSR1 (oxidative stress responsive kinase 1)
- SLC12A1 (solute carrier family 12 member 1)
- SLC12A6 (solute carrier family 12 member 6)
- STK39 (serine/threonine kinase 39)
- WNK1 (WNK lysine deficient protein kinase 1)
- WNK3 (WNK lysine deficient protein kinase 3)

Further genes annotated to more specific terms (9):
- AQP4 (aquaporin 4)
- CLN3 (CLN3 lysosomal/endosomal transmembrane protein, battenin)
- P2RX7 (purinergic receptor P2X 7)
- AQP12 (aquaporin 12)
- ANO6 (anoctamin 6)
- SHANK3 (SH3 and multiple ankyrin repeat domains 3)
- KCNMA1 (potassium calcium-activated channel subfamily M alpha 1)
- CLCN3 (chloride voltage-gated channel 3)
- AQP11 (aquaporin 11)

GO term: cell volume homeostasis
Any process involved in maintaining the steady state of a cell's volume. The cell's volume refers to the three-dimensional space occupied by a cell.
Identifier: GO:0006884
Synonyms: regulation of cell volume
Parent terms: is a regulation of cell size; is a cellular homeostasis
Child terms with annotated genes: intracellular water homeostasis (4); negative regulation of cell volume (5)
